Organism: Homo sapiens
Source: Human Phenotype Ontology gene annotations

Genes with this phenotype in their diseases (10):
- AIRE (autoimmune regulator): autoimmune polyendocrine syndrome type 1 (OMIM:240300, 1/1)
- CTNS (cystinosin, lysosomal cystine transporter): Juvenile nephropathic cystinosis (ORPHA:411634, very rare)
- DMP1 (dentin matrix acidic phosphoprotein 1): Autosomal recessive hypophosphatemic rickets (ORPHA:289176)
- ENPP1 (ectonucleotide pyrophosphatase/phosphodiesterase 1): Autosomal recessive hypophosphatemic rickets (ORPHA:289176)
- FAM111A (FAM111 trypsin like peptidase A): Autosomal dominant Kenny-Caffey syndrome (ORPHA:93325, frequent)
- FOXN1 (forkhead box N1): T-cell immunodeficiency with thymic aplasia (ORPHA:83471, occasional)
- GNAS (GNAS complex locus): pseudohypoparathyroidism type 1C (OMIM:612462); pseudohypoparathyroidism type 1A (OMIM:103580); Pseudohypoparathyroidism type 1B (ORPHA:94089, occasional); 2 more
- RRAGD (Ras related GTP binding D): Kidney tubulopathy-dilated cardiomyopathy syndrome (ORPHA:73224, frequent)
- STX16 (syntaxin 16): Pseudohypoparathyroidism type 1B (ORPHA:94089, occasional)
- TBCE (tubulin folding cofactor E): Autosomal recessive Kenny-Caffey syndrome (ORPHA:93324, frequent)

Phenotype: Hypocalcemic tetany
Hyperexcitability of the neuromuscular system related to abnormally low level of calcium in the blood, resulting in carpopedal or generalized spasms.
Identifier: HP:0003472
Parent terms: is a Abnormal nervous system physiology
